# BL1003 (ATF7IP)

Organism: Homo sapiens
Source: Harmonizome dataset NURSA Protein Complexes
Set type: protein complex
Association: protein-protein complex associations by identification of protein in complex recovered using IP-MS
Measurement: protein complex by immuno-precipitation followed by mass spectrometry

Genes (309):
OXSR1, PRRC1, SMARCB1, KPNA5, UCK2, ARID1A, HDAC1, ANK2, XRCC1, HNRNPU, TAF6, TUBA4A, SHOC2, DDX56, DSG1, DYDC1, CLASP2, RPS8, PHF8, RFC3, U2AF1, SMC2, WTAP, DIAPH1, RPS2,
CRBN, HEATR1, FUBP1, EIF3F, CCT3, SF3B3, SLIRP, GTF3C5, UBA5, SMARCA4, EEF1G, NACC1, MKI67, XPO1, ANLN, ARID1B, TARDBP, HSPA8, HSPA5, ARHGEF2, COIL, DDX17, HSPA1L, SMARCD1, SMC3,
DDX46, MICAL3, NPM1, TRIM28, KPNA1, GTF3C2, C1QBP, CCT8, MSH2, RFC1, CCT4, EBNA1BP2, DDX19A, CPSF1, SEPTIN10, CBX8, DPF2, EIF4G1, SMC4, MATR3, TOP1, GTF2I, ATF7IP, RBM25, PRPF19,
POLR1G, NELFCD, IPO5, CBFA2T2, NDRG1, PTBP1, POLR1B, UTP18, ACTL6A, TUBB, XRCC6, HNRNPM, RUVBL2, KHDRBS3, AFAP1, NUP155, SART1, AAR2, ELF1, SYDE1, TBL1XR1, CCAR1, EFTUD2, SYMPK, TNPO1,
PDS5A, DKC1, ACTB, LDHA, MRE11, DDX39A, LMNA, GCN1, HRNR, KDM1A, KIF14, JUP, SMARCA5, SMARCD2, POLDIP3, RACGAP1, RPL7, POLR2E, NSF, EXOSC4, MTA2, TCOF1, BLM, RUNX1, VIM,
RPLP0, SMARCE1, EIF4A3, MAP2K1, TUBB4B, SP1, INTS2, DIAPH3, RFC4, RPRD2, RPL4, RANGAP1, POLR1A, SHCBP1, NEDD1, U2SURP, RBM39, HSP90AA1, EIF4A1, DNAJA1, KPNB1, GTSE1, SBNO1, LAS1L, TUBB3,
DNAJA2, ELOA, IQGAP1, PRCC, KIF2C, RAVER1, GATAD2B, HCFC1, ACLY, KPNA2, WIZ, EEF1A1, SFPQ, TOPBP1, EEF2, HSP90AB1, SHC1, ELAVL1, NCBP1, PLIN3, FLNA, PCBP2, HLTF, ATP6V1F, PKP3,
GTF3C3, ARID2, SH2B1, CCDC6, DIDO1, FHL3, CNOT1, TBL3, DAB2, TUBA1B, HSPB1, GTF3C1, PCBP1, PACSIN3, KIF22, RXRB, LRRC40, PRPF8, TOP2A, BUB3, DNM2, FKBP15, RFC2, NSD3, SMARCA2,
SMC1A, MAGED2, ACTR5, HSPA1A, POLR1E, SCAF4, SNRPB, PRPF6, DNM1L, TAF10, EXOSC9, CCT5, NSUN5, CDC73, RBBP5, RIF1, RPA1, HNRNPF, KIFC1, CLASP1, CDKN2AIP, API5, RTF1, TRIP13, CARD14,
ZNF207, SEPTIN9, WDR17, UBC, CCAR2, STAT3, DDX3Y, PFKP, NIBAN2, GABPA, RAD50, NMNAT1, TPD52L3, TUBG2, DDB1, GAPDH, NUP153, NUMA1, ABCF3, GPR25, HSPD1, OGT, IRX4, PCMTD1, TMPO,
DDX5, EIF4G2, COPB1, CSE1L, DMAP1, SMARCC1, CDK2, WRNIP1, HDLBP, TTK, SNRNP200, HNRNPK, KIF20A, NOLC1, COPA, CDC5L, RUVBL1, TOP2B, DDX21, SNX2, MSH6, MDC1, RPL13, KIF23, HTATIP2,
CKAP5, NCAPG, WDR36, C4B, NOP56, MEN1, SEPTIN8, PARP1, HNRNPH2, ZNF395, MROH8, RFC5, NSUN2, RPS4X, POLR1C, PIAS2, DSP, SMARCC2, CCT6A, PRKDC, NUDC, NAB1, NUP107, NUCLEOLIN, PBRM1,
SETDB1, CCT7, NELFB, MAD1L1, MAP2K2, CCT2, TRIP12, RBBP7, CHD8
